Organism: Homo sapiens
Source: Harmonizome dataset JASPAR Predicted Human Transcription Factor Targets 2025
Set type: transcription factor
Association: target gene-transcription factor associations predicted using known transcription factor binding site motifs
Measurement: association by computational motif search

Genes (2115):
H4C15, ISY1-RAB43, H3C7, SLC39A13-AS1, PPAN-P2RY11, CT45A8, TOMM6, TXN2, ZNF101, POLR1D, ZNF646, ZNF668, MRPS34, FRS3, ZNF557, MBD3L3, ZNF384, IPPK, ANKRD37, CNBD2, SMIM26, UTP3, SND1, ZNF514, NLRP3,
DDX49, KLHL34, R3HDM4, POTEB3, MTG1, CT45A10, POLG2, PRR20E, LINC02762, EAF1, VAMP7, CHCHD2, EXOSC4, SOWAHC, SEPTIN10, STK36, UGGT1, MORN1, SPATA17, ELOF1, E2F4, SOCS4, MED12, AURKAIP1, DPM1,
MOCS3, VPS72, SNX14, SPATA2, MYBL1, CYB561A3, ARPIN-AP3S2, TRAPPC14, MAGOHB, VPS25, U2AF1, PMPCA, ENTR1, CNOT10, ARHGEF12, DMWD, USF1, H3C13, ENO3, BCCIP, FAM110A, SH3BP5L, ATP2B4, NOTCH2NLB, CD99,
FAM174C, FIBCD1, SLTM, CT45A7, TMEM107, TSPY10, PEDS1, DDOST, TRMT112, PRDX5, FAM32A, APPL2, ARPC4-TTLL3, COX10, SF3A3, ZFP3, SPNS1, ISG20L2, WDR24, LMNB2, RSL24D1, PHB2, EMG1, TTF1, B9D1,
OXLD1, CCDC137, ANKRD42, PRRG2, RNF25, DCTN5, PALB2, RAMAC, CD2BP2, HSPBP1, ATXN2, SLC25A32, POLR1B, CFAP298, CFAP298-TCP10L, TPD52L2, PROC, TSNAX, BORCS8, TMEM11, PRR14, VIPAS39, MRPL20, MRPL30, PCED1A,
SFSWAP, TRAPPC10, LPXN, SH3BGRL, TIMM23, SMUG1, FBXO38, PCBP4, AZIN2, CST11, PLD3, RPL29, TMED3, ZNF669, ATP13A4, ZKSCAN2, GOLGA3, TRIP10, DYNLRB2, CAMTA1, SEC22B, MOCOS, SERPINA2, PLEKHG2, MARK2,
CCPG1, PIERCE2, NBPF10, SMIM44, SLC20A2, MED14, SNX7, H2AC11, ZMAT3, NOP16, RNF103-CHMP3, PSMC6, CPEB1, CSNK1G2, VCP, PANK3, ZNF341, USH1C, PCDH12, ING1, BORA, OSBPL6, BIN3, HPS5, RGS7,
POTEF, MED26, FOXN2, PRKD2, COPE, MLKL, NOL4L, GOLGA2, TTR, RORA, SLC38A1, NTAN1, SYCP2, ACSL4, HORMAD1, NDUFA2, IRF6, PPIB, NIFK, TOR1AIP2, KCNH8, ATP5PF, TTF2, SMARCD2, CALHM1,
KCTD12, SLC1A5, TSLIG1, RBBP4, PSD4, SHMT1, QSER1, CARD10, ADAM29, UROS, MFGE8, ARL16, COX7A1, KIF11, IDE, ZNF641, IL27, TMEM80, GPR152, CABP4, ZNF212, ZC3H4, GLRA3, WT1, STAG2,
TPBGL, PCDH20, CORIN, PDHA1, ICAM3, NAAA, AKAP17A, GRPEL2, MINDY3, XRCC4, TMEM167A, PPIL3, PDAP1, FKBP2, MPZL3, VPS52, RPS18, PRKAB1, TADA3, MDH2, CDC27, UBL4A, MTRF1L, MUL1, SLC35H1,
ZNHIT1, WDR1, TM9SF3, TMEM230, FMR1NB, SNF8, PEX2, PIGF, CZIB, GOSR2, PARS2, TAF1C, HOMER2, FKBP1A, TAF1A, GEMIN8, COX5B, FTHL17, SNRPA1, COPS7A, HSPA4, PLCXD1, TRAF7, CA13, RBIS,
FKBP15, SLC31A1, ITGB1BP1, DDHD1, UQCRQ, LIPT2-AS1, COX17, DDX27, ZNF414, UNC45A, IL5, SRRM2, DPP9, EIF4ENIF1, MRPL54, SUPT7L, SMIM15, TMEM69, RBM28, HTRA2, SDF2, SLC25A21, MORC3, GPX1, ZNF564,
PPP4C, BLZF1, MRPL40, NCBP1, PSME2, EMC7, PGBD4, MEF2B, BORCS8-MEF2B, SKAP1, OGFOD1, MSH3, DHFR, GATAD1, DDX56, EIF1AD, ZDHHC4, SENP1, ZNF528, TMEM258, FEN1, FADS2, ADIPOR1, GTF2H2, PSMD13,
SIRT3, ACAA1, NFS1, GOLPH3, BNIP2, PSEN1, SNRPD2, KLRG1, NAA60, AVL9, ELAC2, TCEANC, DTD1, CDK13, FAM163A, ZFP91, UVRAG, TBP, AP3S1, ATG12, OSR2, CDK17, NMBR, VTA1, KCNG4,
DNAJC19, ATMIN, RPS19BP1, TEX10, PPIP5K2, GIN1, RMP64, HEATR5B, YIPF3, KRABD2, TPGS1, ALKBH3, NAA10, ARHGAP4, UQCC4, ZC3H18, CPTP, INTS11, MKRN3, LYSMD1, DHX38, ASMT, DEPDC1B, NOC3L, FBXO3,
YDJC, ZNF865, CCDC122, RPS20, PSMD7, SLC75A1, CYP4V2, ADAT1, MRPL17, LEPROT, SYF2, KCNMB3, POC1B-GALNT4, EIF2S2, NHLRC1, POLR2D, TMEM116, JKAMP, L3HYPDH, IRAK1BP1, IMPDH1, RPL37, ZNF518A, FAM76A, CAPZA1,
LCA5L, NICN1, NOP53, SLC10A3, GCC2, EOLA2, STIM2, GPATCH11, PLA2G10, VPS16, ADCY5, APPBP2, PLIN4, STEAP4, SLC24A1, INTS14, COQ4, TRUB2, SLC35E1, TFB1M, APRT, NQO1, SLC22A23, PCDHA4, SAXO2,
EFL1, ZNF45, PET100, UBXN1, VPS4B, CRYGB, STK4, FOXL2NB, FOXL2, TIMM23B, ZNF496, ZNF284, ZDHHC14, RBM17, FAAP100, SLC1A4, NOL6, MYH7B, PRNP, MYO9B, HAUS8, RIC3, SIRT5, AKAP9, MCC,
TCF23, OCEL1, PTPRE, BCL11A, PDPK1, PTCHD3, BRD9, TRIP13, NAGPA, ATP9B, KNOP1, SETX, USP3, MLXIPL, ADAMTS7, TMEM222, ITGA7, MRGPRG, ISYNA1, POLM, DDX53, STK31, UBE2Z, BBIP1, RFC4,
PAPSS1, MB21D2, SNRPA, NOL10, CARD16, INPP5F, ANKRD17, LEO1, CCM2, ZNF775, PRAME, CYREN, R3HCC1L, METTL17, CBX8, CD248, MZT1, CCDC18, PUS7L, WDR83, ADO, VTI1A, ESYT2, SEZ6L, POC1A,
TIMM10, ZNF148, CENPT, CSE1L, RANBP3, FAM149B1, NOL9, VCF2, CCNL2, GTPBP8, FGF20, PMEPA1, ADGRF3, HIGD2A, KRABD5, RABL6, SRSF2, GCA, PLBD1, GCC1, PHF7, ACTR1B, ALG3, EEF1AKMT4-ECE2, EEF1AKMT4,
POTEC, WDHD1, MDM2, C2CD4A, LRRC75A, FAM221A, PNMA5, CDC25B, CENPB, RFPL3, ZNF133, CIMAP1D, STPG2, SUCLG2, METTL5, OPHN1, H2BC4, SQSTM1, PIAS4, TSPAN9, RPRD1A, PRKD3, ANAPC2, CD207, POLR1A,
LZTR1, FBXW2, GABPB1, FBXW11, TMEM267, C1QTNF5, NCK2, PKP2, SDR42E2, CDKL5, ZNF582, MYO10, RAB6A, SPATA25, AMMECR1L, STAMBP, PCCA, SERPINI1, PDCD10, OSER1, PCNP, MLLT11, ILKAP, ADCY8, ANKRD10,
AP3M1, AK1, ZNF169, ADAMTS17, LCN8, YAP1, TTC31, FBXO24, KRT8, LRP10, GAS2, FANCF, TMEM128, TAF11L7, TAF11L6, TAF11L3, TAF11L4, PIK3CB, SNX19, SIPA1L3, SART3, SLIT3, YWHAZ, FANCD2OS, GABBR1,
TYW5, TGOLN2, SLC22A3, PCBP1, HADHA, SUGT1, DHRS3, DEDD, SH3RF1, FHOD1, CXCL16, TUT4, CCNYL1, TRIM15, MVP, POTEG, PDE8A, FCMR, ABHD15, PTGR1, MKRN1, TTC33, MECP2, FAM217B, GMFB,
TMEM203, AKR7L, EML3, HFM1, MFSD6L, DNAJC5, PTP4A2, P2RX5, ORC5, HSD17B14, EIF3K, MAP4K1, NHSL1, PTPN3, PALM2AKAP2, RHPN2, CIDEA, DUSP12, SLC25A18, CES2, CIAO2B, OAZ1, JSRP1, EPB41L2, PLD5,
CC2D1B, PROB1, CREB3L4, RNF139, SLC49A3, ZP2, ARL4C, POU4F1, TRIM11, CREB1, KANSL2, HARBI1, CCT4, ZNRD2, NAIP, ATP5F1E, PLEKHG7, HSPBAP1, FAM219B, TACR2, TMED9, CLOCK, KRTAP26-1, SMCR8, AVPR1B,
SERF2, B4GALT5, SCAF1, CEP131, TPPP2, ROM1, FRMD3, SYPL1, SMIM29, LIN7C, RDH10, RAD9A, TEX13B, LHFPL3, CTDSP1, STXBP3, ELL, SERAC1, ZNF260, GYPE, MAP3K3, KIAA1549, GSR, WDR91, EIF5B,
ADAM23, ASPHD2, NECTIN4, PEMT, UBA6, TPTE2, FBXL6, ZNF517, FOXH1, PPP1R16A, SLC4A11, CRLF2, AMELY, PRKCA, TOP1, AGMAT, CCDC69, CCDC14, URB1, ZNF7, PRSS57, QKI, STARD4, RPS2, DCAF4L2,
PITRM1, TOP2A, RAB32, RIMKLA, LY75-CD302, UMAD1, DMAP1, TAF1L, THAP10, ERBB2, RTF2, PRR3, OGFOD2, PPP1R15B, DGKA, MPLKIP, PYCR2, STYXL1, TMEM161B, TNPO3, DHPS, UBXN2B, NXT2, EDRF1, EXOC5,
ZNF787, BOD1L1, CHERP, ADPRS, MDM4, SENP7, PAFAH1B2, ARIH2, TMEM186, PEF1, CARS1, CLCN6, MTHFR, ZBED8L, NOM1, ASB6, ANGPTL6, ZNF12, AP1S2, PRELID1, RAB24, PNPLA4, DHX34, ZNF581, ZNF580,
DAXX, COG3, H2BC12, GDF9, EIF2A, HELQ, MRPS18C, GTF3C2, FAM228B, SF3B6, SUPT20HL2, CPSF3, CPT2, RPS14, NIF3L1, OSGEPL1, GZF1, ZNF132, GGA1, ATP5PD, CYB561, PDCD11, ATP5MK, ODAD3, METTL25B,
BLOC1S4, BUD31, KTI12, AUP1, UNC50, COA5, NUDT21, SNRPD3, GUCD1, ROMO1, ULK4, NUDT1, MRM2, SLFN12, SLC34A1, WDR45B, PPEF1, TEX13C, PPP4R4, MRPL10, LRRC46, SNRPG, REXO4, TRIM4, ACVR2A,
KCTD5, RPL30, NSUN6, ARL5B, IL17RA, ZMPSTE24, EPN1, TEX22, TIMCC, CFAP61, GTPBP4, ZNF596, POM121C, DIABLO, DLL1, TBC1D15, N4BP2, NGDN, MAGEB6, MTERF4, LEMD2, ARID2, TRIM21, ZNF79, EIF3J,
HCAR3, FLOT2, TASP1, MIMS1, RNMT, ATP7A, PGK1, GTF2F1, ZBTB6, ANXA4, ZNF124, CSPP1, UFD1, RAD23A, CFAP73, NSUN5, HIPK1, BBLN, MLYCD, P3H1, ZFP92, ZNF202, HARS1, WDR90, GPATCH2L,
PCDHGB2, KBTBD8, RAB5IF, IMMT, MRPL23, CPSF7, SDHAF2, MAP3K13, THADA, MRPS23, ACTA2, TFIP11, DRAM2, PAQR9, ZDHHC7, IMPA1, ZNF768, AFG3L2, TXNL4B, ZNF407, ABCB9, EMC4, MAN2C1, ZNF334, SMIM7,
MRPL33, RTL8A, TRMT6, ZFP69B, TM6SF1, MBD1, GPATCH2, ARHGAP42, GTF2A2, PSME3, ETFB, JMJD8, MRPL53, ABHD17A, RPS6KC1, RPS4Y1, GFM1, GATD3, SLC38A10, ACOT13, TDP2, TPT1, SNAPC5, ZCCHC9, CEACAM18,
NT5C, ICE2, AKT1S1, MTR, ST6GALNAC4, TMUB2, SCFD2, UBP1, ARL10, PCYT1A, FBXL15, CHID1, TTC4, ZSCAN10, CPT1B, HOXB7, PARP1, ESRP2, STIL, TOE1, BCDIN3D, ZNF579, CENATAC, SASS6, TRMT13,
XPO6, LSM14B, RRN3, HSP90B1, HDDC2, POLR2K, PSMB7, SUPT6H, INTS4, RPL13A, CCDC97, MRPL18, TCP1, SLC9A8, TATDN1, POP5, MBOAT7, NUP50, NDST2, CCZ1B, EXTL2, SLC30A7, OST4, MRPL13, MTBP,
NEK7, ITGB5, NTAQ1, SLC2A1, BLM, FIZ1, SF3A2, WDR93, IQANK1, CGN, TRIM16, H2BC13, DPEP2, TUBGCP6, MRPL24, ZNF195, FANCI, DGUOK, SCRN3, CIRSR, PLAA, FBXO33, YTHDF3, BZW2, COPS3,
ZFHX2, CAMKMT, CSNK1G1, IL20RA, AVPR1A, SSR2, DCAF12, UTP18, NME7, RPP21, SMG5, DNAJC28, ZNF112, PHF21B, ACTR2, POLDIP3, CDK20, SLC35E2B, POLR3GL, ANKRD34A, CDKN2AIP, CCDC136, ZNF335, SERPINA9, XAB2,
POGK, TMEM147, SLC6A1, ATAD2, MAPKAP1, RBL1, RAB3GAP2, MFSD6, TRIO, PRSS50, ZNF83, NADSYN1, WBP4, NPAS3, NR5A1, CCDC40, KLHL18, TNRC6C, PGGT1B, BNC1, RBM19, PRKAG2, FBXO22, MYCBP, PIP4K2B,
OTC, RPGR, BMPR2, PXMP4, UBTD2, RB1, YKT6, CC2D1A, BRME1, UBL3, MED6, MOGAT2, KIF14, DSCC1, FBXL5, TRPM7, METTL24, HIKESHI, FBXO8, ATF6B, RPE, KDELR2, TMED5, VGLL2, AGER,
DACH2, CHMP1B, IFT54, CCDC171, ADPRM, RCOR2, PPP1R35, MIER1, DNAI4, NCOA3, MEIS2, PDCD6, ABI2, F8A1, F8A2, PRDX2, ZNF417, ATP6V0A2, SPTLC2, ZNF227, CTSO, KIF9, ERLEC1, MANEA, ZFP69,
ZDHHC23, ALKBH8, DENND4B, TTLL13, LDLR, HS3ST4, CDCA8, AIRIM, TMEM35B, SMURF2, SPATA1, GAPVD1, ZFP37, CSNK2A2, MAPK8IP3, FBXO32, ELOA2, FAM90A10, ZNF324, ITPKB, SCN11A, WDR48, NUDT5, CDC123, GRK5,
SETD2, NUP62CL, DNAAF6, CHST10, ZNF625, UXT, RNF6, GAL3ST1, ZNF136, MCL1, FASTKD4, TTC13, ARV1, UCK1, H2AX, TAS1R1, VCPIP1, TCTA, SLC12A2, RASGEF1C, HPS3, SACK1G, WASHC3, MOSPD3, INTS6,
VCPKMT, TMEM182, SLC67A2, ATP6V1H, SPI1, BCL7B, TMEM185B, SLC33A1, ZBTB3, OLFML2A, NKX2-8, ANLN, KIAA2013, DEPDC4, PRP4K, KCNA10, VRTN, ABCD4, CLPP, NUP43, GTF3C3, CCDC88C, RFC2, PRSS56, GSTZ1,
POMT2, HERC2, OTUD1, STK39, RIMBP3B, RASGRP2, OR9K2, ZIC1, GPR63, FOXRED1, SRPRA, MBD4, NR4A2, ZFP41, MLLT1, TONSL, SAR1A, ARMC12, EXD3, ATP11A, NOXA1, ZZEF1, CYB5A, ZFAND4, REC114,
SEC61G, RCL1, ZFYVE27, INCENP, ZNF707, NAXD, FASN, LRRN1, ASPSCR1, CCDC30, TPM4, PDCD2, MAP4K4, SUPT16H, SLC35D3, FAM24B, REPS1, AKAP8, APEX2, TNFRSF1A, ADAM17, LRP3, CD72, EPHA1, MISP3,
ASF1B, DDX42, P4HA1, MIF4GD, DLEC1, SCGB1A1, CLHC1, TNFRSF18, PSME4, ADORA2B, ZNF597, GRID2IP, IZUMO2, ANKRD44, GSTA4, TTC23, AP4E1, STK16, GLB1L, CHPF2, IER3IP1, ALG8, TMEM214, ABCB6, NPPC,
LONRF1, RAPGEF5, DCPS, RASEF, SENP5, CNOT7, SEPTIN7, MOAP1, LYSET, GPATCH4, VHLL, CTBP1, ZNF672, RXRB, MUS81, ACP7, GGCT, MIDN, SUPT5H, RPS16, CDK7, RASA3, EMC3, CDKL3, CABYR,
TIPRL, DENND6A, CTDP1, TREML2, INVS, COMMD8, GHITM, CHEK2, KHDC1, DNAJC1, ZNF2, PREX1, GSKIP, ATG2B, SLC25A38, DERL2, MACROH2A1, BAG4, LSM1, TMEM74B, NCSTN, COPA, RABL3, KRT7, HPDL,
ADSS1, COL22A1, SDHAF1, PFKM, IGBP1, SIGLEC12, SARS2, PARPBP, NUP37, NDUFA1, RNF113A, NEDD9, ABHD8, HAPSTR1, TBC1D10A, PPHLN1, YAF2, YTHDC2, TP53INP1, CCND2, EEF1D, TMEM68, LIN9, C2CD2L, RPS12,
RAB18, MASTL, DUSP6, FBXO44, RRP15, ARHGAP30, PHKA2, KRT3, RNF31, MTMR6, REPIN1, SEMA4A, ACSS2, TF, LIAS, RPL9, GDNF, RPL41, ADAD1, HCAR2, AKT2, STAU1, AP1G2, MORN3, GTF2A1,
SLC35F6, GPR108, CENPA, PAPOLB, CSTF2T, ZNF562, ZNF462, GNPDA1, MAGEL2, SERPINI2, TXLNA, ASCL1, STARD3NL, MINDY4, RFPL4B, UHRF2, ODAD1, ARL2, ACAD8, SEC14L3, PTBP3, MOB3B, ZNF419, ZEB1, AP1B1,
CA6, DHX36, HSD11B2, KXD1, SSU72, RNF123, TTC8, FBXO21, TXNDC11, TAF10, AGFG2, FBXO41, KRT12, STX8, CFAP52, AK9, TENT5C, ZSCAN18, CARNMT1, SLCO1B1, MGAT5, ENOX2, NAGLU, NDUFB1, ACKR2,
HIGD1A, HOOK3, ZNF841, ZNF432, EEF2K, SRP68, ATP13A1, IL36R, DMRT1, ITGAV, TAF11L13, STXBP2, DAAM1, IRS4, SSNA1, SLC48A1, NOLC1, MCM5, MSX1, PLEKHD1, DDX39B, RBMXL3, SNTA1, SFR1, PDE8B,
SH2D2A, ETS2, TOR3A, RETN, NACC2, ZNF208, PTGR3, KCNH6, CCL5, PTCH1, MANSC4, LRIG3, PCSK5, CEP76, HS3ST3A1, ALKAL1, SPAST, CTSZ, ATF4, EIF3G, RUFY2, PTGES2, UEVLD, MISFA, FNDC10,
ZFP28, HSPA13, SH3BP1, GLS2, SEC31A, CPT1C, SGSM2, ZNF154, CCDC150, WBP2, UCKL1, MMAB, CORO1B, RAX, AKR1B10, HSF5, STIMATE, STIMATE-MUSTN1, CCDC82, JRKL, MARCHF11, B3GALT6, PDPR, PIGB, TUT1,
MKS1, POC1B, PPIC, ROBO3, DNAAF2, SRMS, SPG11, STEAP1, SESN1, CEP57L1, NUTM2E, RPS7, SLC25A44, FAF1, ITSN2, ANG, TYW3, PTPN12, BYSL, SLC4A7, OCIAD2, CDYL, STK10, SIX2, ZC3H3,
ARSJ, VAMP1, CCND3, THOC2, PTK2, DOHH, DTNBP1, EOMES, DYNLT2B, ADAP2, TEFM, ZNF48, KLHL11, SZT2, MED8, NHEJ1, DBNL, ZNF821, SHISA6, PIM2, IGF2BP2, BORCS6, DMBX1, PHRF1, ART3,
MINDY4B, ZNF790, RLIM, NETO1, MRPL41, ARHGAP31, AP1G1, GTF2IRD2B, TNFSF13, FAR2, SLC46A2, SRF, CDKL4, ZFP36L2, COL4A6, RAET1E, SERTAD3, NUDT13, DDB2, CNOT2, NUDCD1, ENY2, SP4, NSMCE2, WASHC5,
LBHD1, ZC2HC1A, RALGAPB, ZNF347, NDUFA12, CYP51A1, ENG, RAB6D, SAMD8, ITGA11, DUSP19, KRT85, SLC26A6, YARS2, SOCS3, DEK, FGF19, GLIPR2, ERAP1, GPR37, KATNB1, ARL9, AP4B1, TMEM235, MPHOSPH9,
HRAS, SF3B5, CHST3, POFUT3, SURF1, SURF2, SVEP1, OSTC, THBD, ALOX12, PLEKHG6, EFCC1, SLC25A22, SS18L2, CYYR1, RSBN1L, RUVBL2, POTEI, TTC39A, VPS26B, VSIG2, GKN1, NDUFAB1, ANXA11, TMEM42,
CD3D, NUBP2, KCNA3, CCNQ, PARP12, EMC6, TAX1BP3, SLC25A40, PLXNA1, SPPL2A, CHST1, GALK1, ZNF362, PCP4L1, GOT1L1, CARMIL1, TRIM62, MMP12, MCUR1, TRIB1, SAMD11, IL37, AREG, SUPT20H, RPUSD3,
MUSK, SFRP1, NDOR1, INAFM1, RPH3AL, HIC1, TGFBR1, RDM1, SSU72L6, INHA, MAN2B1, ARPC3, FZR1, LRRC38, KIR3DL1, PCDHGA4, DENR, ATP5F1D, CCNE1, POTEB, RPL32, ASXL1, GLYAT, NCDN, RSPH1,
CENPH, GTF2H1, TMED7-TICAM2, DBX1, EVC2, MTRFR, HOXA7, MTMR10, KRT2, TRIM29, AVEN, MGAT5B, PITPNB, PHKG1, ALG1, RNFT1, HECTD1, MACIR, ENO4, MMRN2, TACC3, FAM162B, PHPT1, ELOB, DNAL1,
SNAI3, B3GAT3, GPR6, BTBD1, PCDH10, KMT2A, MPG, DHX33, PLEKHS1, CEACAM20, TCF3, ALG6, FBXO2, ATG13, RMC1, ALG9, VAV3, MARCHF3, TRIQK, PPA2, TMEM50A, VEGFC, RSRP1, RANBP1, EIF4A3,
DPH3, OXNAD1, FMNL2, PSMB8, ZNF70, CRYL1, PTGES3, ZNF530, FBXL17, LIF, CHD9, TUBE1, KPTN, FTCD, PPP1R12C, LAPTM4A, TBC1D7, POLR2M, TBCB, FCHSD1, GID4, ATPAF2, TYRO3, ELMOD2, NANP,
B3GNT9, SLC30A6, CLTC, ADAMTSL3, CBX2, HAVCR2, ITK, NCAPD3, NBPF14, SYN3, OR10S1, MAU2, RALGDS, HDAC11, PTK6, ADRB2, GRID2, UQCRB, ZNF213, NR2C1, GLUL, KCNIP2, DAZAP2, KANSL1L, ZFTRAF1,
MCU, PRDM14, XPNPEP1, CCDC142, ISCA1, NCKAP1, RPS9, UBE2T, SOX12, SDR16C5, FEZF1, SELENON, ENOX1, FBXL19, ANGEL2, GOT2, PRPSAP1, F2RL3, ABCA3, STK24, PYGL, TPR, LRRC37A3, TDRD9, MCPH1,
SMPDL3A, NADK2, PPP1R12A, OR52A1, RIPOR3, DEPDC7, MPPED2, ENTREP1, PCIF1, NT5E, NSA2, ELOVL5, ARAF, IL13RA2, AFF4, RAPGEF1, GJB7, SLC37A2, PPP2R5E, OLFML2B, ACTN1, CLPX, RPS6KB2, ACOT7, MMS19,
UBTD1, DYSF, KCTD1, ATXN7L3B, RTCB, KLHL3, TBC1D2B, SH2D7, OR4F17, NAV1, RNASE6, ZC3H8, CR1, ANOS1, PLCD1, GNRH2, NXNL2, SCN4A, GCHFR, MC2R, SEPTIN1, FBXL7, ACAD10, C6orf89, SLC16A3,
TMEM253, SLC71A1, PDIA4, FBXO10, PLRG1, DNAJB14, SCN1B, NPDC1, FRMD4A, CPQ, LRP2, KRTAP4-3, KCNK6, ZNF44, LONP1, CENPU, CLN3, CTDSP2, IFIT2, SERTAD1, WEE1, THUMPD3, SRGAP2, TMEM121, IL17F,
ATP8B4, SLC25A29, STAU2, TAF8, SRRM5, ZFAND6, RXFP4, APBB2, MOSPD1, ZSCAN30, UBE2L6, KRTAP5-11, FAM221B, GOLIM4, DBNDD2, ARAP2, TRAF4, ZNG1B, GET3, SDE2, MITD1, ZNF607, BAG5, COA8, RBM12B,
MED15, TEX13A, DPPA2, PRR5-ARHGAP8, GTF2H5, USP4, LIAT1, CT45A5, ADORA3, PRKCSH, CACNG6, FOSL2, ZNF791, GTF2B, AHSA1, MZF1, PPARG, TAF6L, SIM2, SUMO2, COPS6, PTF1A, HS1BP3, MCAT, IKBKE,
TIMM17B, DLG5, PHYKPL, USP51, ELL3, PRICKLE1, ZHX2, EP300, ARPC5L, RPL35, DIPK1C, TMEM131, ZFAND2A, NUDT3, G6PC3, TCEA1, RGPD5, CHST8, PIGS, CYFIP2, SWI5, NME5, CD247, NTRK2, MCUB,
TUB, ARMCX4, ZNF654, PIK3R2, H3-7, TACR1, TRIM49D2, KRT27, NFIB, PANO1, BAIAP2, ZNF516, TBC1D10C, TEAD1, ANKRD45, EMC8, FABP7, ESYT1, ZC3H10, TMEM138, NRAS, NEDD4L, ITGB3BP, TUBG1, LOXL1,
TIAM1, OR6C2, RRP8, ILK, IRX5, PPP1R3G, MALL, METRN, CPAMD8, VPREB3, TGIF2-RAB5IF, OR51E1, FAM161B, PRB2, ETF1, OPA3, PLA2G4C, TLE5, ZNF823, ZNF443, RUVBL1, CDK11A, EPHA2, GCLM, PPP3CB,
IL17RD, MANBA, PCMTD1, SH2D3A, SAMD3, TMEM200A, SHISA4, RIOK2, CNIH3, ZNF783, TLE7, POFUT2, RABEPK, HAO2, SH2D6, BFSP1, DSTN, HGS, ISL2, BICDL2, HPSE2, PPY, PDZD4, UFSP2, CFAP96,
SLC25A30, RPUSD1, NKAIN3, DGKE, DLGAP1, SPMIP11, ANAPC5, RNF34, LGMN, RTL1, ATP1A3, LGALS12, BRIP1, PLEKHF1, CYP4B1, FGD2, ADGRG2, CDADC1, PAOX, LARGE1, PARP4, KIF1C, RGL4, MARK3, DLGAP4,
KIF2C, MIA3, SASH1, PIGU, SIRT2, TOP3A, PIEZO1, CCDC125, LRRC73, PAX1, SSTR4, TCEAL8, ACD, SPACA5, PARD6A, BCL2L2-PABPN1, CFAP47, SERINC5, ZNF467, YIPF4, PUS10, CHRNB2, MAN1B1, GRID1, CCNE2,
NDUFV2, CAPN13, PDS5A, CDYL2, ZNF346, UIMC1, CCNL1, MLIP, LMOD3, PEA15, MCM6, MEST, ARHGEF1, GOLGA6L10, CMTM6, MCIDAS, HYOU1, PRKCZ, COMMD1, USP15, C1D, PRG2, ARF6, LFNG, SIX4,
SEMA6D, GRHL1, PKD2L1, CBLL1, TMEM229A, PCDHGB5, SLC60A1, SLC7A6OS, PRMT7, TMEM106A, HJURP, PTPN7, MRPL55, RFX4, CCNO, SLC25A34, CECR2, GPR39, CXCR2, MDN1, PPARD, PRRG3, SELENOS, SNX6, USP33,
SYNPO2, OR56A5, ZNF296, MLF2, TARBP2, SCAF4, SPATC1, G3BP1, ST8SIA6, ZNF556, ZNF836, PLEKHG1, NT5C3B, PADI2, PTGES

Gene set: ETV4
ets variant 4.  (NCBI Entrez Gene Database, 2118)
Link: https://ncbi.nlm.nih.gov/gene/2118
